Phenotype: chemical compound accumulation: decreased (proline)
Species: Saccharomyces cerevisiae S288C
Database: Saccharomyces Genome Database phenotype annotations
Parent terms: is a chemical compound accumulation: decreased

Genes whose perturbation gives this phenotype (130):
- ACO2 (aconitate hydratase ACO2): null, systematic mutation set PMID:27693354
- ADH3 (alcohol dehydrogenase ADH3): null, systematic mutation set PMID:27693354
- AFT1 (DNA-binding transcription factor AFT1): null, systematic mutation set PMID:27693354
- AIM22 (putative lipoate--protein ligase): null, systematic mutation set PMID:27693354
- APQ12 (Apq12p): null, systematic mutation set PMID:27693354
- ARC1 (Arc1p): null, systematic mutation set PMID:27693354
- ARG7 (glutamate N-acetyltransferase): null, systematic mutation set PMID:27693354
- ARP8 (Arp8p): null, systematic mutation set PMID:27693354
- BRE5 (Bre5p): null, systematic mutation set PMID:27693354
- BUD19 (Dubious open reading frame; unlikely to encode a functional protein, based on available experimental and comparative sequence data; not conserved in closely related Saccharomyces species; 88% of ORF overlaps the verified gene RPL39; diploid mutant displays a weak budding pattern phenotype in a systematic assay): null, systematic mutation set PMID:27693354
- BUD23 (18S rRNA (guanine1575-N7)-methyltransferase): null, systematic mutation set PMID:27693354
- BUD25 (Bud25p): null, systematic mutation set PMID:27693354
- BUD27 (prefoldin-like protein): null, systematic mutation set PMID:27693354
- BUD28 (Dubious open reading frame; unlikely to encode a functional protein, based on available experimental and comparative sequence data; not conserved in closely related Saccharomyces species; 98% of ORF overlaps the verified gene RPL22A; diploid mutant displays a weak budding pattern phenotype in a systematic assay): null, systematic mutation set PMID:27693354
- BUD30 (Dubious open reading frame; unlikely to encode a functional protein, based on available experimental and comparative sequence data; not conserved in closely related Saccharomyces species; 96% of ORF overlaps the verified gene RPC53; diploid mutant displays a weak budding pattern phenotype in a systematic assay): null, systematic mutation set PMID:27693354
- BUD31 (U2 snRNP complex subunit BUD31): null, systematic mutation set PMID:27693354
- CAR1 (arginase): overexpression, classical genetics, acetic acid (5.0mg/ml), decreased intracellular levels of proline in the overexpressor relative to wt cells carrying the emp PMID:38882181
- CAR2 (ornithine-oxo-acid transaminase): null, classical genetics, YPD | stationary, significantly lower levels of proline in stationary phase compared to wt cells; during log phase lev PMID:31646149
- CEM1 (fatty acid synthase CEM1): null, systematic mutation set PMID:27693354
- CKA2 (casein kinase 2 catalytic subunit CKA2): null, systematic mutation set PMID:27693354
- CKB2 (casein kinase 2 regulatory subunit CKB2): null, systematic mutation set PMID:27693354
- CPR7 (peptidylprolyl isomerase CPR7): null, systematic mutation set PMID:27693354
- CRD1 (cardiolipin synthase): null, classical genetics, intracellular levels of proline reduced by 38.24% relative to wt PMID:31672571
- CSE2 (Cse2p): null, systematic mutation set PMID:27693354
- CSR2 (Csr2p): null, systematic mutation set PMID:27693354
- CTK3 (Ctk3p): null, systematic mutation set PMID:27693354
- DAL81 (Dal81p): null, classical genetics, YNB proline (10mM), significant reduction in the intracellular content (μmol) of proline per gram of dry cell weight rel PMID:40556772
- DBP7 (putative ATP-dependent RNA helicase): null, systematic mutation set PMID:27693354
- DIC1 (Dic1p): null, systematic mutation set PMID:27693354
- ECM31 (3-methyl-2-oxobutanoate hydroxymethyltransferase): null, systematic mutation set PMID:27693354
- EFG1 (Efg1p): null, systematic mutation set PMID:27693354
- EMP24 (Emp24p): null, systematic mutation set PMID:27693354
- FLX1 (flavin adenine dinucleotide transporter FLX1): null, systematic mutation set PMID:27693354
- FUI1 (uridine permease): null, systematic mutation set PMID:27693354
- FUR4 (uracil permease): null, systematic mutation set PMID:27693354
- FYV7 (Fyv7p): null, systematic mutation set PMID:27693354
- GCV3 (glycine decarboxylase subunit H): null, systematic mutation set PMID:27693354
- GEP4 (phosphatidylglycerophosphatase): null, systematic mutation set PMID:27693354
- GLO3 (ADP-ribosylation factor GTPase-activating protein): null, systematic mutation set PMID:27693354
- GON7 (chromatin DNA-binding EKC/KEOPS complex subunit GON7): null, systematic mutation set PMID:27693354
- GSH2 (glutathione synthase): null, systematic mutation set PMID:27693354
- HCR1 (translation initiation factor eIF3 core subunit j): null, systematic mutation set PMID:27693354
- HFA1 (acetyl-CoA carboxylase HFA1): null, systematic mutation set PMID:27693354
- HHY1 (Hhy1p): null, systematic mutation set PMID:27693354
- HIT1 (Hit1p): null, systematic mutation set PMID:27693354
- HMO1 (Hmo1p): null, systematic mutation set PMID:27693354
- HTD2 (hydroxyacyl-thioester dehydratase HTD2): null, systematic mutation set PMID:27693354
- ICS3 (Ics3p): null, systematic mutation set PMID:27693354
- IES6 (Ies6p): null, systematic mutation set PMID:27693354
- IWR1 (Iwr1p): null, systematic mutation set PMID:27693354
- KTI11 (Kti11p): null, systematic mutation set PMID:27693354
- LAT1 (dihydrolipoyllysine-residue acetyltransferase): null, systematic mutation set PMID:27693354
- LEU3 (leucine-responsive transcriptional regulator LEU3): null, systematic mutation set PMID:27693354
- LEU4 (2-isopropylmalate synthase LEU4): null, systematic mutation set PMID:27693354
- LIP2 (lipoyl(octanoyl) transferase LIP2): null, systematic mutation set PMID:27693354
- LOC1 (Loc1p): null, systematic mutation set PMID:27693354
- LPD1 (dihydrolipoyl dehydrogenase): null, systematic mutation set PMID:27693354
- LSM7 (Sm-like protein LSM7): null, systematic mutation set PMID:27693354
- LTV1 (ribosome biogenesis protein LTV1): null, systematic mutation set PMID:27693354
- LYS14 (Lys14p): null, systematic mutation set PMID:27693354
- MDJ1 (Mdj1p): null, systematic mutation set PMID:27693354
- MMS22 (Mms22p): null, systematic mutation set PMID:27693354
- MPC2 (mitochondrial pyruvate carrier): null, systematic mutation set PMID:27693354
- MRPL25 (mitochondrial 54S ribosomal protein mL59 MRPL25): null, systematic mutation set PMID:27693354
- MRPL51 (mitochondrial 54S ribosomal protein mL43 MRPL51): null, systematic mutation set PMID:27693354
- MRPS5 (mitochondrial 37S ribosomal protein uS5m MRPS5): null, systematic mutation set PMID:27693354
- MRX14 (mitochondrial 54S ribosomal protein bL34m MRX14): null, systematic mutation set PMID:27693354
- MSN2 (stress-responsive transcriptional activator MSN2): overexpression, classical genetics, stationary, significant decrease in proline levels in stationary phase cells PMID:31646149
- MTM1 (Mtm1p): null, systematic mutation set PMID:27693354
- MUB1 (MYND-type zinc finger protein MUB1): null, systematic mutation set PMID:27693354
- NAT3 (peptide alpha-N-acetyltransferase complex B subunit NAT3): null, systematic mutation set PMID:27693354
- NFU1 (Nfu1p): null, systematic mutation set PMID:27693354
- NPR3 (Npr3p): null, systematic mutation set PMID:27693354
- NUP188 (Nup188p): null, systematic mutation set PMID:27693354
- OAC1 (Oac1p): null, systematic mutation set PMID:27693354
- OCA1 (putative tyrosine protein phosphatase OCA1): null, systematic mutation set PMID:27693354
- PDA1 (pyruvate dehydrogenase (acetyl-transferring) subunit E1 alpha): null, systematic mutation set PMID:27693354
- PDX1 (Pdx1p): null, systematic mutation set PMID:27693354
- PHO85 (cyclin-dependent serine/threonine-protein kinase PHO85): null, systematic mutation set PMID:27693354
- PIH1 (Pih1p): null, systematic mutation set PMID:27693354
- PRO1 (glutamate 5-kinase): null, classical genetics, YPD | stationary, significantly lower levels of proline in stationary phase compared to wt cells; during log phase lev PMID:31646149
- PRO2 (glutamate-5-semialdehyde dehydrogenase): null, classical genetics, YPD | stationary, significantly lower levels of proline in stationary phase compared to wt cells; during log phase lev PMID:31646149
- PRS3 (ribose phosphate diphosphokinase subunit PRS3): null, systematic mutation set PMID:27693354
- PUT1 (proline dehydrogenase): overexpression, classical genetics PMID:16751508
- RAI1 (decapping nuclease): null, systematic mutation set PMID:27693354
- REX2 (Rex2p): null, systematic mutation set PMID:27693354
- RIF2 (Rif2p): null, systematic mutation set PMID:27693354
- RIM1 (Rim1p): null, systematic mutation set PMID:27693354
- RML2 (mitochondrial 54S ribosomal protein uL2m RML2): null, systematic mutation set PMID:27693354
- RNR1 (ribonucleotide-diphosphate reductase subunit RNR1): null, systematic mutation set PMID:27693354
- RNR4 (ribonucleotide-diphosphate reductase subunit RNR4): null, systematic mutation set PMID:27693354
- ROT2 (glucan 1,3-alpha-glucosidase ROT2): null, systematic mutation set PMID:27693354
- ROX3 (Rox3p): null, systematic mutation set PMID:27693354
- RPL11B (60S ribosomal protein uL5 RPL11B): null, systematic mutation set PMID:27693354
- RPL12B (60S ribosomal protein uL11 RPL12B): null, systematic mutation set PMID:27693354
- RPL13B (60S ribosomal protein eL13 RPL13B): null, systematic mutation set PMID:27693354
- RPL14A (60S ribosomal protein eL14 RPL14A): null, systematic mutation set PMID:27693354
- RPL24A (60S ribosomal protein eL24 RPL24A): null, systematic mutation set PMID:27693354
- RPL34B (60S ribosomal protein eL34 RPL34B): null, systematic mutation set PMID:27693354
- RPL36B (60S ribosomal protein eL36 RPL36B): null, systematic mutation set PMID:27693354
- RPL39 (60S ribosomal protein eL39 RPL39): null, systematic mutation set PMID:27693354
- RPL8A (60S ribosomal protein eL8 RPL8A): null, systematic mutation set PMID:27693354
- RPS16A (40S ribosomal protein uS9 RPS16A): null, systematic mutation set PMID:27693354
- RPS17A (40S ribosomal protein eS17 RPS17A): null, systematic mutation set PMID:27693354
- RPS18B (40S ribosomal protein uS13 RPS18B): null, systematic mutation set PMID:27693354
- RPS28B (40S ribosomal protein eS28 RPS28B): null, systematic mutation set PMID:27693354
- RPS4B (40S ribosomal protein eS4 RPS4B): null, systematic mutation set PMID:27693354
- RPS9B (40S ribosomal protein uS4 RPS9B): null, systematic mutation set PMID:27693354
- RRP8 (25S rRNA (adenine645-N1)-methyltransferase): null, systematic mutation set PMID:27693354
- RSA1 (Rsa1p): null, systematic mutation set PMID:27693354
- RSM22 (tRNA methyltransferase RSM22): null, systematic mutation set PMID:27693354
- RTG2 (Rtg2p): null, systematic mutation set PMID:27693354
- SCH9 (serine/threonine protein kinase SCH9): null, systematic mutation set PMID:27693354
- SPT10 (Spt10p): null, systematic mutation set PMID:27693354
- SPT4 (transcription elongation factor SPT4): null, systematic mutation set PMID:27693354
- SWI6 (transcriptional regulator SWI6): null, systematic mutation set PMID:27693354
- TRM9 (tRNA (carboxymethyluridine(34)-5-O)-methyltransferase): null, systematic mutation set PMID:27693354
- UBA3 (NEDD8-activating protein UBA3): null, systematic mutation set PMID:27693354
- UBR2 (putative ubiquitin-protein ligase UBR2): null, systematic mutation set PMID:27693354
- UGA3 (Uga3p): null, classical genetics, YNB proline (10mM), significant reduction in the intracellular content (μmol) of proline per gram of dry cell weight rel PMID:40556772
- YBR197C (uncharacterized protein): null, systematic mutation set PMID:27693354
- YBR221W-A (uncharacterized protein): null, systematic mutation set PMID:27693354
- YBR225W (uncharacterized protein): null, systematic mutation set PMID:27693354
- YDL118W: null, systematic mutation set PMID:27693354
- YGL188C-A (uncharacterized protein): null, systematic mutation set PMID:27693354
- YGR054W (translation initiation factor 2A): null, systematic mutation set PMID:27693354
- YLR184W: null, systematic mutation set PMID:27693354
- YMR242W-A (uncharacterized protein): null, systematic mutation set PMID:27693354
- YNL324W: null, systematic mutation set PMID:27693354
- YPL080C (uncharacterized protein): null, systematic mutation set PMID:27693354
